peroxiredoxin activity
Mus musculus, Gene Ontology annotations

Catalysis of the reaction: [protein]-dithol + ROOH = [protein]-disulfide + H2O + ROH.

Identifier: GO:0051920
Synonyms: PRDX activity; Prx activity
Parent terms: is a peroxidase activity
Child terms with annotated genes: thioredoxin-dependent peroxiredoxin activity (6)
Aspect: molecular function
Evidence codes: IEA electronic annotation; IMP mutant phenotype; ISO sequence orthology

Genes annotated directly (2):
- Park7 (Parkinson disease (autosomal recessive, early onset) 7): enables, IMP PMID:17766438
- Prdx1 (peroxiredoxin 1): enables, IEA; ISO

Genes annotated directly: enables, IEA (5):
- Prdx2 (peroxiredoxin 2)
- Prdx3 (peroxiredoxin 3)
- Prdx4 (peroxiredoxin 4)
- Prdx6 (peroxiredoxin 6)
- Prdx6b (peroxiredoxin 6B)

Further genes annotated to more specific terms (2):
Gpx5 Prdx5
